regulation of CD4-positive, alpha-beta T cell activation (GO:2000514)
Homo sapiens, miEAA, GO Annotations indirect mature

microRNAs (3):
hsa-miR-10a-5p, hsa-miR-16-5p, hsa-miR-195-5p
